positive regulation of dephosphorylation
Homo sapiens, Gene Ontology annotations

Any process that activates or increases the frequency, rate or extent of removal of phosphate groups from a molecule.

Identifier: GO:0035306
Synonyms: up regulation of dephosphorylation; up-regulation of dephosphorylation; upregulation of dephosphorylation
Parent terms: is a regulation of dephosphorylation; is a positive regulation of phosphate metabolic process
Regulates: positively regulates dephosphorylation
Child terms with annotated genes: positive regulation of phosphatase activity (3)
Aspect: biological process
Evidence codes: IDA direct assay; IEA electronic annotation

Genes annotated directly (2):
- SRC (SRC proto-oncogene, non-receptor tyrosine kinase): involved in, IDA (has input MAPRE3) PMID:23159740
- ADORA1 (adenosine A1 receptor): involved in, IEA

Further genes annotated to more specific terms (3):
CHP2, BMP2, MTMR9
